Organism: Sus scrofa
Source: Gene Ontology annotations
Aspect: biological process
Evidence codes: IBA biological aspect of ancestor

Genes annotated directly (1):
- RAB8A (RAB8A, member RAS oncogene family): involved in, IBA

Further genes annotated to more specific terms (5):
ERBIN GRIP2 NSG1 RAB11A SCRIB

GO term: neurotransmitter receptor transport to postsynaptic membrane
The directed movement of neurotransmitter receptor to the postsynaptic membrane in transport vesicles.
Identifier: GO:0098969
Parent terms: is a receptor localization to synapse; is a neurotransmitter receptor transport to plasma membrane; is a regulation of postsynaptic membrane neurotransmitter receptor levels; is a protein localization to postsynaptic membrane; is a establishment of protein localization to postsynaptic membrane
Child terms with annotated genes: neurotransmitter receptor transport, endosome to postsynaptic membrane (5)
